Organism: Drosophila melanogaster
Source: FlyEnrichr library GO Biological Process GeneRIF Predicted zscore
Set type: genes predicted for the term from their co-expression with genes already linked to it

Genes (18):
- snama (something that sticks like glue)
- hop (hopscotch)
- PolG1 (DNA polymerase gamma subunit 1)
- mop (myopic)
- krimp (krimper)
- RecQ5 (RecQ5 helicase)
- Girdin (girdin)
- Nup154 (Nucleoporin 154kD)
- Arp2 (Actin-related protein 2)
- rig (rigor mortis)
- Nap1 (Nucleosome assembly protein 1)
- stc (shuttle craft)
- srl (spargel)
- CycD (Cyclin D)
- pes (peste)
- pds5 (precocious dissociation of sisters 5)
- elg1 (enhanced level of genomic instability 1)
- Khc (Kinesin heavy chain)

Gene set: import into nucleus (GO:0051170)
